GAGE12B (Homo sapiens): relations recorded in curated interaction databases

GAGE12B interacts with GMCL1 (IntAct/BioGRID) [PMID 25416956]; GMCL2 (IntAct/BioGRID) [PMID 25416956].